Disease: Hyperammonemia
Species: Homo sapiens
Database: DisGeNET, curated associations
UMLS: C0220994
Class: Disease or Syndrome

Associated genes (7):
- CPS1 (carbamoyl-phosphate synthase 1): score 0.50; CTD; 2 papers
- OTC (ornithine transcarbamylase): score 0.50; CTD; 10 papers
- NAGS (N-acetylglutamate synthase): score 0.50; CTD; 3 papers
- GLUD1 (glutamate dehydrogenase 1): score 0.40; CTD; 1 papers
- TLR5 (toll like receptor 5): score 0.31; CTD; 1 papers
- GOT2 (glutamic-oxaloacetic transaminase 2): score 0.30; GENOMICS_ENGLAND; 1 papers
- TYMS (thymidylate synthetase): score 0.30; CTD; 1 papers
